# histone modification

Organism: Homo sapiens
Source: Harmonizome dataset GO Biological Process Annotations 2015
Set type: biological process

The covalent alteration of one or more amino acid residues within a histone protein. (Gene Ontology, GO_0016570)

Genes (300):
ACTL6A, APBB1, ARID4A, ARID4B, ASH1L, ASH2L, ASXL1, ATF2, ATM, ATXN3L, ATXN7, ATXN7L3, AURKA, AURKB, AURKC, BAP1, BAZ1B, BAZ2A, BCOR, BRCA2, BRCC3, BRD1, BRD4, BRD8, BRMS1,
BRMS1L, BRPF1, BRPF3, CARM1, CBX8, CCNB1, CDC73, CDK1, CDK2, CDYL, CHD5, CHEK1, CLOCK, COPRS, CPA4, CREBBP, CRTC2, CTBP1, CTCFL, CTR9, CUL4B, CXXC1, DCAF1, DDB1, DDB2,
DMAP1, DNAAF10, DOT1L, DPY30, DR1, DTX3L, EED, EHMT1, EHMT2, ELK4, ELP3, ELP4, ENY2, EP300, EP400, EPC1, EYA1, EYA2, EYA3, EZH1, EZH2, FBL, GTF3C4, HASPIN, HAT1,
HCFC1, HDAC1, HDAC10, HDAC11, HDAC2, HDAC3, HDAC4, HDAC5, HDAC6, HDAC7, HDAC8, HDAC9, HIPK4, HLCS, HMGA2, HOPX, HSF4, HUWE1, ING3, ING4, ING5, IRF4, JADE1, JADE2, JADE3,
JAK2, JMJD6, KANSL1, KANSL2, KANSL3, KAT14, KAT2A, KAT2B, KAT5, KAT6A, KAT6B, KAT7, KAT8, KDM1A, KDM1B, KDM2A, KDM2B, KDM3A, KDM4A, KDM4C, KDM4D, KDM5B, KDM5C, KDM5D, KDM6A,
KDM6B, KDM7A, KDM8, KMT2A, KMT2B, KMT2C, KMT2D, KMT2E, KMT5A, KMT5B, KMT5C, LDB1, LEF1, LEO1, LOXL2, MAP3K12, MAP3K7, MBD3, MBIP, MCRS1, MEAF6, MECP2, MED24, MEN1, MORF4L1,
MSL1, MSL2, MSL3, MT3, MTA2, MYOD1, MYSM1, NAA50, NAA60, NACC2, NCOA1, NCOA2, NCOA3, NEK11, NSD1, NSD2, NSD3, OGA, OGT, PADI2, PADI4, PAF1, PAXIP1, PCGF1, PCGF2,
PER1, PER2, PHB1, PHC1, PHF2, PHF20, PHF8, PIM3, PKN1, POLE3, POLE4, PPM1F, PRDM14, PRDM2, PRDM5, PRDM6, PRDM7, PRDM8, PRDM9, PRKAA1, PRKAA2, PRKCA, PRKCB, PRMT1, PRMT2,
PRMT3, PRMT5, PRMT6, PRMT7, PRMT8, RAG1, RBBP5, RCOR1, REST, RING1, RIOX1, RNF168, RNF2, RNF20, RNF40, RNF8, RPS6KA4, RPS6KA5, RTF1, RUVBL1, RUVBL2, RYBP, SALL1, SAP130, SATB1,
SETD1A, SETD1B, SETD2, SETD3, SETD7, SETDB1, SETDB2, SETMAR, SFPQ, SGF29, SIN3A, SIN3B, SIRT1, SIRT2, SIRT3, SIRT6, SIRT7, SKIC8, SKP1, SMARCA4, SMARCAD1, SMYD1, SMYD2, SMYD3, SPI1,
SRCAP, SUDS3, SUPT3H, SUPT7L, SUV39H1, SUV39H2, SUZ12, TADA1, TADA2A, TADA3, TAF1, TAF10, TAF1L, TAF5, TAF5L, TAF6L, TAF9, TBL1X, TBL1XR1, TBL1Y, TCF3, TET2, TET3, TRIM16, TRIM37,
TRRAP, UBE2A, UBE2B, UBE2E1, UBE2N, UBE2U, UBR2, UHRF1, UIMC1, USP15, USP16, USP21, USP22, USP3, USP49, USP51, USP7, UTY, VRK1, WAC, WDR5, WDR82, YEATS2, YEATS4, ZNF335

Link: http://amigo.geneontology.org/amigo/term/GO:0016570
